Organism: Sus scrofa
Source: Gene Ontology annotations
Aspect: biological process
Evidence codes: IEA electronic annotation; ISS sequence or structural similarity

Genes annotated directly (5):
- DAO (D-amino acid oxidase): involved in, IEA; ISS
- DDC (dopa decarboxylase): involved in, IEA
- GCH1 (GTP cyclohydrolase 1): involved in, IEA
- TGFB2 (transforming growth factor beta 2): involved in, ISS
- TH (tyrosine hydroxylase): involved in, IEA

GO term: dopamine biosynthetic process
The chemical reactions and pathways resulting in the formation of dopamine, a catecholamine neurotransmitter and a metabolic precursor of noradrenaline and adrenaline.
Identifier: GO:0042416
Synonyms: dopamine anabolism; dopamine biosynthesis; dopamine formation; dopamine synthesis
Parent terms: is a dopamine metabolic process; is a catecholamine biosynthetic process
Child terms with annotated genes: dopamine biosynthetic process from tyrosine (1)
